Organism: Homo sapiens
Source: miEAA, KEGG mature (part 2 of 2)

microRNAs, continued:
hsa-miR-5003-5p, hsa-miR-3926, hsa-miR-4802-3p, hsa-miR-4317, hsa-miR-4643, hsa-miR-34c-5p, hsa-miR-1226-3p, hsa-miR-4761-3p, hsa-miR-548aj-5p, hsa-miR-5186, hsa-miR-144-5p, hsa-miR-9-5p, hsa-miR-4635, hsa-miR-4284, hsa-miR-6501-5p, hsa-miR-5701, hsa-miR-605-5p, hsa-miR-608, hsa-miR-648, hsa-miR-6790-3p, hsa-miR-4292, hsa-miR-4287, hsa-miR-5007-5p, hsa-miR-378c, hsa-miR-7160-5p,
hsa-miR-3124-3p, hsa-miR-4743-3p, hsa-miR-4654, hsa-miR-518c-5p, hsa-miR-376c-3p, hsa-miR-208a-5p, hsa-miR-27a-3p, hsa-miR-183-5p, hsa-miR-4490, hsa-miR-3171, hsa-miR-378f, hsa-miR-548n, hsa-miR-637, hsa-miR-1295a, hsa-miR-6773-3p, hsa-miR-297, hsa-miR-1290, hsa-miR-450a-1-3p, hsa-miR-125a-3p, hsa-miR-5195-5p, hsa-miR-615-3p, hsa-miR-4520-2-3p, hsa-miR-4510, hsa-miR-20a-5p, hsa-miR-29b-1-5p,
hsa-miR-4701-3p, hsa-miR-6857-5p, hsa-miR-487a-5p, hsa-miR-3190-3p, hsa-miR-326, hsa-miR-4762-3p, hsa-miR-6769b-3p, hsa-miR-6729-3p, hsa-miR-4645-5p, hsa-miR-181c-5p, hsa-miR-320d, hsa-miR-4294, hsa-miR-148a-3p, hsa-miR-6787-5p, hsa-miR-409-5p, hsa-miR-4485-5p, hsa-miR-6829-3p, hsa-miR-378a-3p, hsa-miR-4784, hsa-miR-499b-3p, hsa-miR-6837-3p, hsa-miR-922, hsa-miR-7-5p, hsa-miR-642b-3p, hsa-miR-548aq-5p,
hsa-miR-5591-3p, hsa-miR-6128, hsa-miR-640, hsa-miR-541-3p, hsa-miR-181d-3p, hsa-miR-424-3p, hsa-miR-4687-5p, hsa-miR-7106-5p, hsa-miR-6858-3p, hsa-miR-4330, hsa-miR-3152-3p, hsa-miR-549a-3p, hsa-miR-6509-5p, hsa-miR-498-5p, hsa-miR-6879-5p, hsa-miR-29c-3p, hsa-miR-658, hsa-miR-1288-5p, hsa-miR-4262, hsa-miR-5590-5p, hsa-miR-181d-5p, hsa-miR-4680-3p, hsa-miR-548d-5p, hsa-miR-545-3p, hsa-miR-601,
hsa-miR-429, hsa-miR-5692c, hsa-miR-6780a-3p, hsa-miR-6791-3p, hsa-miR-5004-5p, hsa-miR-4708-5p, hsa-miR-3162-5p, hsa-miR-7843-3p, hsa-miR-4773, hsa-miR-6722-3p, hsa-miR-4746-3p, hsa-miR-497-5p, hsa-miR-223-5p, hsa-miR-3133, hsa-miR-767-3p, hsa-miR-302c-5p, hsa-miR-3657, hsa-miR-6865-5p, hsa-miR-1343-3p, hsa-miR-770-5p, hsa-miR-1180-5p, hsa-miR-4757-3p, hsa-miR-6777-3p, hsa-miR-1827, hsa-miR-365b-3p,
hsa-miR-548as-3p, hsa-miR-1229-5p, hsa-miR-583, hsa-miR-6512-5p, hsa-miR-888-3p, hsa-miR-1247-5p, hsa-miR-374a-3p, hsa-miR-432-3p, hsa-miR-4500, hsa-miR-4297, hsa-miR-6845-3p, hsa-miR-3151-3p, hsa-miR-657, hsa-miR-1275, hsa-miR-324-3p, hsa-miR-4433a-3p, hsa-miR-3622b-5p, hsa-miR-519b-5p, hsa-miR-4735-5p, hsa-miR-4725-3p, hsa-miR-5586-5p, hsa-miR-4257, hsa-miR-6824-3p, hsa-miR-100-3p, hsa-miR-6788-3p,
hsa-miR-6753-5p, hsa-miR-4799-3p, hsa-miR-25-3p, hsa-miR-4799-5p, hsa-miR-7154-5p, hsa-miR-3664-3p, hsa-miR-6758-5p, hsa-miR-2681-5p, hsa-miR-519a-5p, hsa-miR-1208, hsa-miR-4731-5p, hsa-miR-3155a, hsa-miR-6867-3p, hsa-miR-137-3p, hsa-miR-6894-5p, hsa-miR-597-5p, hsa-miR-6793-3p, hsa-miR-365a-5p, hsa-miR-655-5p, hsa-miR-6739-5p, hsa-miR-193b-3p, hsa-miR-4488, hsa-miR-6845-5p, hsa-miR-3125, hsa-miR-3689a-3p,
hsa-miR-517-5p, hsa-miR-4744, hsa-miR-6734-3p, hsa-miR-4467, hsa-miR-154-5p, hsa-miR-612, hsa-miR-6870-5p, hsa-miR-892b, hsa-miR-655-3p, hsa-miR-523-5p, hsa-miR-1245b-5p, hsa-miR-939-5p, hsa-miR-3191-5p, hsa-miR-4282, hsa-miR-532-3p, hsa-miR-6799-5p, hsa-miR-6890-3p, hsa-miR-6893-3p, hsa-miR-6769b-5p, hsa-miR-338-3p, hsa-miR-585-3p, hsa-miR-6847-3p, hsa-miR-1200, hsa-miR-4749-5p, hsa-miR-134-3p,
hsa-miR-567, hsa-miR-376b-3p, hsa-miR-4446-3p, hsa-miR-3662, hsa-miR-1243, hsa-miR-6864-5p, hsa-miR-6866-5p, hsa-miR-6789-5p, hsa-miR-6727-3p, hsa-miR-4670-3p, hsa-miR-1306-5p, hsa-miR-676-3p, hsa-miR-502-5p, hsa-miR-513a-3p, hsa-miR-4714-5p, hsa-miR-1248, hsa-miR-4709-3p, hsa-miR-7855-5p, hsa-miR-6792-5p, hsa-miR-4690-3p, hsa-miR-6881-3p, hsa-miR-155-5p, hsa-miR-6785-3p, hsa-miR-887-3p, hsa-miR-92a-2-5p,
hsa-miR-6728-5p, hsa-miR-1307-3p, hsa-miR-4264, hsa-miR-548j-5p, hsa-miR-4308, hsa-miR-8083, hsa-miR-888-5p, hsa-miR-187-5p, hsa-miR-4531, hsa-miR-514b-5p, hsa-miR-214-3p, hsa-miR-6717-5p, hsa-miR-4703-3p, hsa-miR-4263, hsa-miR-6782-5p, hsa-miR-146b-5p, hsa-miR-4659b-5p, hsa-miR-3692-3p, hsa-miR-6858-5p, hsa-miR-627-3p, hsa-miR-5589-5p, hsa-miR-3616-3p, hsa-miR-34a-3p, hsa-miR-4290, hsa-miR-3913-5p,
hsa-miR-4296, hsa-miR-6840-5p, hsa-miR-6816-3p, hsa-miR-27b-3p, hsa-miR-4526, hsa-miR-3619-5p, hsa-miR-1279, hsa-miR-625-5p, hsa-miR-1185-2-3p, hsa-miR-208b-5p, hsa-miR-520a-3p, hsa-miR-5192, hsa-miR-4687-3p, hsa-miR-548u, hsa-miR-6079, hsa-miR-1247-3p, hsa-miR-320a-3p, hsa-miR-454-3p, hsa-miR-525-3p, hsa-miR-3136-5p, hsa-miR-4719, hsa-miR-378d, hsa-miR-4295, hsa-miR-6811-5p, hsa-miR-616-3p,
hsa-miR-8084, hsa-miR-579-3p, hsa-miR-216a-5p, hsa-miR-4310, hsa-miR-6086, hsa-miR-8087, hsa-miR-363-3p, hsa-miR-3612, hsa-miR-1266-5p, hsa-miR-6089, hsa-miR-7515, hsa-miR-1267, hsa-miR-520g-3p, hsa-miR-676-5p, hsa-miR-5197-5p, hsa-miR-6887-3p, hsa-miR-199b-3p, hsa-miR-455-3p, hsa-miR-150-5p, hsa-miR-3120-5p, hsa-miR-6506-5p, hsa-miR-486-5p, hsa-miR-6511b-5p, hsa-miR-4438, hsa-miR-4669,
hsa-miR-33a-3p, hsa-miR-889-3p, hsa-miR-19b-1-5p, hsa-miR-3659, hsa-miR-6124, hsa-let-7f-2-3p, hsa-miR-6855-3p, hsa-miR-548az-5p, hsa-miR-3162-3p, hsa-miR-4455, hsa-miR-6812-5p, hsa-miR-4697-5p, hsa-miR-7158-3p, hsa-miR-3667-3p, hsa-miR-765, hsa-miR-30e-5p, hsa-miR-6841-3p, hsa-miR-514a-5p, hsa-miR-362-3p, hsa-miR-4761-5p, hsa-miR-548ay-3p, hsa-miR-660-3p, hsa-miR-4646-3p, hsa-miR-3614-3p, hsa-miR-548f-3p,
hsa-miR-4512, hsa-miR-4671-5p, hsa-miR-5571-5p, hsa-miR-7157-5p, hsa-miR-6778-5p, hsa-miR-3145-5p, hsa-miR-216a-3p, hsa-miR-4748, hsa-miR-449a, hsa-miR-548ax, hsa-miR-1324, hsa-miR-5585-5p, hsa-miR-1244, hsa-miR-6887-5p, hsa-miR-1252-5p, hsa-miR-769-3p, hsa-miR-148b-3p, hsa-miR-885-3p, hsa-miR-6840-3p, hsa-miR-519d-3p, hsa-miR-302b-3p, hsa-miR-520e-3p, hsa-miR-4746-5p, hsa-miR-371a-5p, hsa-miR-4435,
hsa-miR-373-3p, hsa-miR-5010-3p, hsa-miR-4796-3p, hsa-miR-1289, hsa-miR-1197, hsa-miR-4699-5p, hsa-miR-6511a-3p, hsa-miR-4307, hsa-miR-548ba, hsa-miR-6516-3p, hsa-miR-2116-5p, hsa-miR-6797-5p, hsa-miR-142-5p, hsa-miR-891a-3p, hsa-miR-4769-3p, hsa-miR-520d-5p, hsa-miR-6859-5p, hsa-miR-1183, hsa-miR-6868-5p, hsa-miR-4442, hsa-miR-9500, hsa-miR-4763-3p, hsa-miR-4252, hsa-miR-6515-3p, hsa-miR-1321,
hsa-miR-3689b-3p, hsa-miR-4274, hsa-miR-744-3p, hsa-miR-18a-3p, hsa-miR-192-3p, hsa-miR-4789-3p, hsa-miR-6835-5p, hsa-miR-4320, hsa-miR-4313, hsa-miR-138-5p, hsa-miR-6869-5p, hsa-miR-543, hsa-miR-6885-3p, hsa-miR-548ae-3p, hsa-miR-4279, hsa-miR-4671-3p, hsa-miR-19b-2-5p, hsa-miR-1911-3p, hsa-miR-3609, hsa-miR-487a-3p, hsa-miR-548ag, hsa-miR-6756-5p, hsa-miR-548j-3p, hsa-miR-6822-5p, hsa-miR-28-3p,
hsa-miR-485-5p, hsa-miR-6726-5p, hsa-miR-6843-3p, hsa-miR-942-5p, hsa-miR-4715-3p, hsa-miR-6735-5p, hsa-miR-4795-5p, hsa-miR-6804-5p, hsa-miR-6833-5p, hsa-miR-1249-5p, hsa-miR-3681-3p, hsa-miR-331-3p, hsa-miR-486-3p, hsa-miR-4520-3p, hsa-miR-380-3p, hsa-miR-874-3p, hsa-miR-661, hsa-miR-20b-5p, hsa-miR-1343-5p, hsa-miR-365b-5p, hsa-miR-378a-5p, hsa-miR-3654, hsa-miR-339-3p, hsa-miR-3938, hsa-miR-196a-5p,
hsa-miR-4755-3p, hsa-miR-146a-5p, hsa-miR-424-5p, hsa-miR-4509, hsa-miR-766-5p, hsa-miR-1295b-5p, hsa-miR-526a-5p, hsa-miR-4766-5p, hsa-miR-6891-3p, hsa-miR-323a-3p, hsa-let-7f-5p, hsa-miR-7111-3p, hsa-miR-6842-5p, hsa-miR-5691, hsa-miR-6785-5p, hsa-miR-1468-3p, hsa-miR-944, hsa-miR-92a-1-5p, hsa-miR-372-3p, hsa-miR-654-3p, hsa-miR-652-3p, hsa-miR-4778-5p, hsa-miR-548ao-5p, hsa-miR-3173-5p, hsa-miR-194-5p,
hsa-miR-92a-3p, hsa-miR-508-3p, hsa-miR-6746-5p, hsa-miR-15b-5p, hsa-miR-519c-5p, hsa-miR-6808-5p, hsa-miR-139-5p, hsa-miR-6807-5p, hsa-miR-8081, hsa-miR-338-5p, hsa-miR-4676-5p, hsa-miR-6816-5p, hsa-miR-132-3p, hsa-miR-505-5p, hsa-miR-4498, hsa-miR-519b-3p, hsa-miR-6851-5p, hsa-miR-6838-3p, hsa-miR-7849-3p, hsa-miR-6752-3p, hsa-miR-4482-3p, hsa-miR-3157-3p, hsa-miR-4747-5p, hsa-miR-15a-5p, hsa-miR-628-3p,
hsa-miR-4776-3p, hsa-miR-7854-3p, hsa-miR-1251-3p, hsa-miR-541-5p, hsa-miR-650, hsa-miR-4717-5p, hsa-miR-205-5p, hsa-miR-5000-5p, hsa-miR-328-3p, hsa-miR-5579-5p, hsa-miR-668-3p, hsa-miR-4447, hsa-miR-106a-3p, hsa-miR-6512-3p, hsa-miR-4753-3p, hsa-miR-4454, hsa-miR-6740-3p, hsa-miR-4473, hsa-miR-4652-3p, hsa-miR-1268a, hsa-miR-7706, hsa-miR-2355-5p, hsa-miR-1237-3p, hsa-miR-19a-3p, hsa-miR-3692-5p,
hsa-miR-2117, hsa-miR-551b-3p, hsa-miR-4540, hsa-miR-4741, hsa-miR-3175, hsa-miR-548ah-3p, hsa-miR-5586-3p, hsa-miR-548ab, hsa-miR-5088-3p, hsa-miR-26a-5p, hsa-miR-24-3p, hsa-miR-455-5p, hsa-miR-382-5p, hsa-miR-6792-3p, hsa-miR-3674, hsa-miR-1287-3p, hsa-miR-6077, hsa-miR-3613-3p, hsa-miR-1249-3p, hsa-miR-450b-3p, hsa-miR-552-3p, hsa-miR-5089-3p, hsa-miR-129-5p, hsa-miR-367-5p, hsa-miR-4707-3p,
hsa-miR-7846-3p, hsa-miR-548aq-3p, hsa-miR-551b-5p, hsa-miR-550a-5p, hsa-miR-4742-3p, hsa-miR-4280, hsa-miR-4736, hsa-miR-1224-3p, hsa-miR-127-5p, hsa-miR-6852-5p, hsa-miR-548s, hsa-miR-4639-3p, hsa-miR-3192-5p, hsa-miR-6090, hsa-miR-3191-3p, hsa-miR-2110, hsa-miR-6750-5p, hsa-miR-576-5p, hsa-miR-3934-5p, hsa-miR-3714, hsa-miR-4722-5p, hsa-miR-5706, hsa-miR-2054, hsa-miR-619-3p, hsa-miR-564,
hsa-miR-7107-5p, hsa-miR-629-3p, hsa-miR-3150a-3p, hsa-miR-3688-3p, hsa-miR-6131, hsa-miR-6754-5p, hsa-miR-6779-3p, hsa-miR-3123, hsa-miR-1264, hsa-miR-1294, hsa-miR-4476, hsa-miR-4670-5p, hsa-miR-4513, hsa-miR-515-5p, hsa-miR-6835-3p, hsa-miR-450a-2-3p, hsa-miR-1972, hsa-miR-6805-3p, hsa-miR-106a-5p, hsa-miR-6867-5p, hsa-miR-6873-5p, hsa-miR-185-5p, hsa-miR-1199-5p, hsa-miR-147a, hsa-miR-4673,
hsa-miR-6786-3p, hsa-miR-4253, hsa-miR-488-3p, hsa-miR-30b-3p, hsa-miR-4314, hsa-miR-5693, hsa-miR-5194, hsa-miR-6889-3p, hsa-miR-2861, hsa-miR-548g-5p, hsa-miR-6818-5p, hsa-miR-4518, hsa-miR-6755-5p, hsa-miR-328-5p, hsa-miR-494-3p, hsa-miR-325, hsa-miR-3911, hsa-miR-584-5p, hsa-miR-5004-3p, hsa-miR-192-5p, hsa-miR-4750-3p, hsa-miR-645, hsa-miR-6883-5p, hsa-miR-1227-5p, hsa-miR-4693-3p,
hsa-miR-138-2-3p, hsa-miR-191-5p, hsa-miR-642a-5p, hsa-miR-4301, hsa-miR-100-5p, hsa-miR-561-5p, hsa-miR-4779, hsa-miR-622, hsa-miR-8059, hsa-miR-3944-5p, hsa-miR-5684, hsa-miR-4765, hsa-miR-6078, hsa-miR-4436a, hsa-miR-7161-5p, hsa-miR-196a-3p, hsa-miR-6088, hsa-miR-3649, hsa-miR-4781-5p, hsa-miR-125b-2-3p, hsa-miR-128-2-5p, hsa-miR-6879-3p, hsa-miR-8063, hsa-miR-223-3p, hsa-miR-3194-3p,
hsa-miR-384, hsa-miR-1193, hsa-miR-4439, hsa-miR-891b, hsa-miR-3119, hsa-miR-491-5p, hsa-miR-6132, hsa-miR-6514-5p, hsa-miR-510-5p, hsa-miR-6768-3p, hsa-miR-4496, hsa-miR-32-5p, hsa-miR-1273h-5p, hsa-miR-6760-3p, hsa-miR-6742-5p, hsa-miR-6747-3p, hsa-miR-3160-5p, hsa-miR-6828-5p, hsa-miR-877-3p, hsa-miR-3121-3p, hsa-miR-4260, hsa-miR-6885-5p, hsa-miR-7847-3p, hsa-miR-599, hsa-miR-4999-5p,
hsa-miR-1255a, hsa-miR-3936, hsa-miR-664a-3p, hsa-miR-3918, hsa-miR-4721, hsa-miR-7853-5p, hsa-miR-451b, hsa-miR-548y, hsa-miR-6772-5p, hsa-miR-216b-3p, hsa-miR-3620-3p, hsa-miR-4793-5p, hsa-miR-4685-5p, hsa-miR-764, hsa-miR-4783-5p, hsa-miR-6764-5p, hsa-miR-515-3p, hsa-miR-943, hsa-miR-203a-3p, hsa-miR-1271-5p, hsa-miR-3184-3p, hsa-miR-1281, hsa-miR-503-5p, hsa-miR-4726-3p, hsa-miR-1825,
hsa-miR-519a-3p, hsa-miR-762, hsa-miR-664a-5p, hsa-miR-3606-3p, hsa-miR-4433b-3p, hsa-miR-1245b-3p, hsa-miR-592, hsa-miR-548ay-5p, hsa-miR-4665-5p, hsa-miR-4494, hsa-miR-122-5p, hsa-miR-5589-3p, hsa-miR-550a-3-5p, hsa-miR-363-5p, hsa-miR-3128, hsa-miR-4692, hsa-miR-30c-1-3p, hsa-miR-595, hsa-miR-451a, hsa-miR-548ap-5p, hsa-miR-4696, hsa-miR-6133, hsa-miR-5583-3p, hsa-miR-128-1-5p, hsa-miR-6720-5p,
hsa-miR-4502, hsa-miR-1265, hsa-miR-3155b, hsa-miR-548ak, hsa-miR-6875-3p, hsa-miR-548ar-3p, hsa-miR-6715b-5p, hsa-miR-6751-3p, hsa-miR-3201, hsa-miR-9-3p, hsa-miR-5090, hsa-miR-619-5p, hsa-miR-8062, hsa-miR-6762-5p, hsa-miR-1297, hsa-miR-130b-3p, hsa-miR-7-2-3p, hsa-miR-548k, hsa-miR-6776-5p, hsa-miR-4659a-5p, hsa-miR-31-5p, hsa-miR-34a-5p, hsa-miR-584-3p, hsa-miR-548b-5p, hsa-miR-5680,
hsa-miR-548az-3p, hsa-miR-1233-5p, hsa-miR-6732-3p, hsa-miR-200b-3p, hsa-miR-7845-5p, hsa-miR-3129-5p, hsa-miR-4762-5p, hsa-miR-219b-3p, hsa-miR-6848-3p, hsa-miR-3975, hsa-miR-4756-5p, hsa-miR-6733-5p, hsa-miR-3149, hsa-miR-219a-5p, hsa-miR-4632-5p, hsa-miR-140-3p, hsa-miR-19b-3p, hsa-miR-320b, hsa-miR-2115-5p, hsa-miR-4516, hsa-miR-6854-3p, hsa-miR-3187-3p, hsa-miR-1251-5p, hsa-miR-4662a-3p, hsa-miR-33b-5p,
hsa-miR-562, hsa-miR-5690, hsa-miR-520f-5p, hsa-miR-6890-5p, hsa-miR-570-3p, hsa-miR-559, hsa-miR-6821-3p, hsa-miR-548c-3p, hsa-miR-411-5p, hsa-miR-212-5p, hsa-miR-3976, hsa-miR-4649-5p, hsa-miR-4474-3p, hsa-miR-4470, hsa-miR-892c-5p, hsa-miR-181b-5p, hsa-miR-573, hsa-miR-3910, hsa-miR-3617-5p, hsa-miR-636, hsa-miR-4695-3p, hsa-miR-98-3p, hsa-let-7c-3p, hsa-miR-5692a, hsa-miR-874-5p,
hsa-miR-3160-3p, hsa-miR-3154, hsa-miR-4770, hsa-miR-4685-3p, hsa-miR-6505-5p, hsa-miR-548as-5p, hsa-miR-3140-5p, hsa-miR-6844, hsa-miR-153-5p, hsa-miR-3622b-3p, hsa-miR-3178, hsa-miR-4760-3p, hsa-miR-4781-3p, hsa-miR-5010-5p, hsa-miR-4772-3p, hsa-miR-6889-5p, hsa-miR-5699-5p, hsa-miR-6779-5p, hsa-miR-589-3p, hsa-miR-218-5p, hsa-miR-548ad-5p, hsa-miR-148a-5p, hsa-miR-505-3p, hsa-miR-4638-3p, hsa-miR-4501,
hsa-miR-184, hsa-miR-26b-5p, hsa-miR-6876-5p, hsa-miR-4777-5p, hsa-miR-4756-3p, hsa-miR-4426, hsa-miR-6508-3p, hsa-miR-218-1-3p, hsa-miR-4424, hsa-miR-329-3p, hsa-miR-516b-5p, hsa-miR-181a-5p, hsa-miR-4678, hsa-miR-6777-5p, hsa-miR-518f-5p, hsa-miR-5590-3p, hsa-miR-493-5p, hsa-miR-3198, hsa-miR-155-3p, hsa-miR-25-5p, hsa-miR-875-3p, hsa-miR-3614-5p, hsa-miR-6827-3p, hsa-miR-568, hsa-miR-4277,
hsa-miR-4666b, hsa-miR-450b-5p, hsa-miR-6846-3p, hsa-miR-513c-3p, hsa-miR-4433a-5p, hsa-miR-4487, hsa-miR-4668-5p, hsa-miR-6074, hsa-miR-6819-3p, hsa-miR-7977, hsa-miR-23b-3p, hsa-let-7i-5p, hsa-miR-6789-3p, hsa-miR-1909-3p, hsa-miR-221-5p, hsa-miR-641, hsa-miR-548d-3p, hsa-miR-624-3p, hsa-miR-6817-5p, hsa-miR-183-3p, hsa-miR-518f-3p, hsa-miR-548a-3p, hsa-miR-107, hsa-miR-8089, hsa-miR-329-5p,
hsa-miR-2355-3p, hsa-miR-4666a-3p, hsa-miR-300, hsa-miR-6884-3p, hsa-miR-3116, hsa-miR-4804-3p, hsa-miR-143-5p, hsa-miR-4311, hsa-miR-3170, hsa-miR-6895-3p, hsa-miR-8485, hsa-miR-6757-3p, hsa-miR-200a-5p, hsa-miR-504-3p, hsa-miR-548z, hsa-miR-1246, hsa-miR-133a-3p, hsa-miR-769-5p, hsa-miR-8072, hsa-miR-1470, hsa-miR-6504-3p, hsa-miR-4303, hsa-miR-593-3p, hsa-miR-4539, hsa-miR-6813-5p,
hsa-miR-10b-5p, hsa-miR-4453, hsa-miR-4514, hsa-miR-1908-5p, hsa-miR-4489, hsa-miR-510-3p, hsa-miR-203a-5p, hsa-miR-548h-3p, hsa-miR-6797-3p, hsa-miR-1261, hsa-miR-6511b-3p, hsa-miR-548x-5p, hsa-miR-6857-3p, hsa-miR-670-3p, hsa-miR-3672, hsa-miR-6782-3p, hsa-miR-144-3p, hsa-miR-4656, hsa-miR-6772-3p, hsa-miR-526b-5p, hsa-miR-1322, hsa-miR-378g, hsa-miR-34b-3p, hsa-miR-6765-5p, hsa-miR-6829-5p,
hsa-miR-4318, hsa-miR-1250-3p, hsa-miR-301b-3p, hsa-miR-1253, hsa-miR-1250-5p, hsa-miR-4664-5p, hsa-miR-551a, hsa-miR-487b-5p, hsa-miR-744-5p, hsa-miR-339-5p, hsa-miR-1915-5p, hsa-miR-124-3p, hsa-miR-4791, hsa-miR-3177-5p, hsa-miR-5582-3p

microRNA set: cAMP signaling pathway
